Compound: Dinoprostone
Species: Homo sapiens
Database: DSigDB
Evidence: approved drug, PubChem bioassay activity

Targets (7):
- PTGER3 (prostaglandin E receptor 3): Ki 0.00033 uM
- AR (androgen receptor): AR Potency (uM) 0.0287255 uM
- ABCB1 (ATP binding cassette subfamily B member 1)
- PTGER4 (prostaglandin E receptor 4): IC50 0.00045 uM; Ki 0.00079 uM; IC50 0.0011 uM; EC50 0.003 uM
- PTGER2 (prostaglandin E receptor 2): IC50 0.0022 uM; IC50 0.0033 uM; Ki 0.0049 uM; Potency 0.1482 uM
- PTGER1 (prostaglandin E receptor 1): Ki 0.0091 uM
- TSHR (thyroid stimulating hormone receptor): Potency 0.01 uM
